# SUPT20H

Organism: Homo sapiens
Source: miEAA, miRTarBase mature

microRNAs (2):
- hsa-let-7b-5p
- hsa-miR-615-3p
